# positive regulation of voltage-gated potassium channel activity

Organism: Mus musculus
Source: Gene Ontology annotations
Aspect: biological process
Evidence codes: ISO sequence orthology

Any process that activates or increases the frequency, rate or extent of voltage-gated potassium channel activity.

Genes annotated directly: involved in, ISO (10):
- Amigo1 (adhesion molecule with Ig like domain 1)
- Kcna1 (potassium voltage-gated channel, shaker-related subfamily, member 1)
- Kcnc1 (potassium voltage gated channel, Shaw-related subfamily, member 1)
- Kcnc2 (potassium voltage gated channel, Shaw-related subfamily, member 2)
- Kcne1 (potassium voltage-gated channel, Isk-related subfamily, member 1)
- Kcnk3 (potassium channel, subfamily K, member 3)
- Lrrc26 (leucine rich repeat containing 26)
- Lrrc38 (leucine rich repeat containing 38)
- Lrrc52 (leucine rich repeat containing 52)
- Lrrc55 (leucine rich repeat containing 55)

Identifier: GO:1903818
Synonyms: positive regulation of voltage gated potassium channel activity; positive regulation of voltage-dependent potassium channel activity; positive regulation of voltage-gated potassium ion channel activity; positive regulation of voltage-sensitive potassium channel; up regulation of voltage gated potassium channel activity; up regulation of voltage-dependent potassium channel activity
Parent terms: is a positive regulation of cation channel activity
